GO term: keratinocyte activation
Species: Bos taurus
Database: Gene Ontology annotations
Description: A change in the morphology or behavior of a keratinocyte resulting from exposure to an activating factor such as a cellular or soluble ligand. Upon activation, keratinocytes become migratory and hyperproliferative, and produce growth factors and cytokines.
Identifier: GO:0032980
Parent terms: is a cell activation
Aspect: biological process
Evidence codes: IEA electronic annotation

Genes annotated directly (2):
- KRT2 (keratin 2): involved in, IEA
- NFKBIZ (NFKB inhibitor zeta): involved in, IEA
